Set: GP5D (part 2 of 2)
Species: Homo sapiens
Database: Harmonizome dataset COSMIC Cell Line Gene Mutation Profiles
Set type: cell line
Association: gene-cell line associations by mutation of gene in cell line
Measurement: gene mutation by data aggregation

Genes, continued:
SCYL3, MOXD1, HUWE1, ITSN2, ZNF654, PHYHIPL, ARVCF, TCTN3, SERPINA11, GALNT16, GABRD, KRT15, MLPH, MYF5, ECH1, RIGI, NSUN3, GALNT13, TMEM184A, SIGLEC6, SENP7, GPRASP3, PCID2, TMEM220, MMD,
ZNF417, BMS1, ZNF554, ZNF777, RUBCN, OR4M1, SHC4, FER1L6, CASP12, WFDC3, CDK19, MAX, SLC28A2, PITPNA, UTP6, SETDB1, KRTAP26-1, DST, RNF123, CDK5RAP2, DTX1, CDC42BPB, SPATC1, RARB, MLF2,
KL, TLR9, EIF2S3, MEGF6, BZW1, HNF1A, FCF1, NLRC3, AKAP1, KIF13A, SLC35D3, BCORL1, PPARA, TAS1R3, ZNF273, KIAA0930, B9D2, SPANXC, GPHN, H1-5, POU6F2, TACR1, STX7, METTL2B, RPS5,
TCF12, SLC34A3, TANGO6, MAGED1, FGFR2, CSF1R, MFSD2A, TRMT61A, BPHL, HYOU1, PLD5, STX1A, ACTL7A, XPO1, IDH2, STX6, SLITRK1, NUP160, PPM1M, BEST4, EIF3H, PCNX2, HTR2C, CLSTN3, CNFN,
IQCE, DGKG, ACTA1, TXLNB, IGSF5, ISM1, GRWD1, CDC42EP4, CACNA2D1, KIAA1549, MYO19, NPY4R, VPS13B, ZNF596, CBX6, FAM163B, KIAA0408, PHLDB3, CLDN14, NEU3, CACNA1S, PDE1B, NSA2, CDC42BPG, SYTL1,
LRCH4, PKD2, PCDHB4, ATP2C2, XPO4, ABCC4, LRRC15, BRAP, MGLL, LYST, EME2, BTNL3, DDX19A, OR2AG1, GRIK4, PPP3CA, PLA2G3, PCDHB8, TCTN2, ANGPTL5, TRIM48, SIGLEC5, ZNF808, TTN, RGS14,
PHF1, FASLG, HIF1A, UTP3, PKN3, NAP1L3, SYNJ2BP, RNF217, DIDO1, LZTR1, VWA3A, SLAMF1, ZEB2, NLRP8, GALNT3, NFATC2, TMEM44, AGGF1, PLEKHM1, MYCBP2, ASAP2, CSHL1, PDE10A, PRDM15, LCP2,
CTDP1, DCAF8, TMEM63C, RNASE7, SLC67A2, MRPS31, SERPINA1, ZCCHC10, INPP5J, PSTPIP2, DGKD, COL7A1, TSHZ3, GSAP, NAT9, MS4A8, VEGFD, FSHR, UTP23, PBXIP1, SFTPC, KREMEN1, SEC24B, NAV1, LRRTM3,
CYLD, PGBD3, ZFP91-CNTF, PIK3CB, THAP2, STXBP5L, UBA5, STX18, NAPSB, TAAR6, NRCAM, ZNF526, TWIST1, TTC7B, ITPRIPL1, PHAX, AURKB, GNS, PLEKHN1, ZNF479, KLHDC2, COMMD3, TFEC, COQ3, IGHV1OR21-1,
OR2H2, DNAH12, GPR35, DYRK3, SLC8B1, MAPDA, SCAF4, GRIK2, PRF1, UTRN, GPR26, ARID4B, PLAAT3, XKR3, PSAPL1, PHETA1, MSN, PTGER3, HDHD3, KIAA0753, TMEM190, NGFR, SLC4A8, ZNF451, RCN1,
ABL1, CARF, PAX2, ALDH3A2, ABCA13, NLRP2, SLC39A12, VSTM2A, DDX50, NCAPD2, PALD1, SCUBE3, CASP7, CS, SPATA18, GPR179, CABIN1, RAB4B, CHST12, STK38, AFAP1L1, WDR7, SDK1, KCNAB1, CA2,
TSPAN2, ANAPC4, CTBS, ZAP70, VAMP2, BRINP2, ADGB, TRIM11, COL11A1, ZNF585A, DSEL, WASH3P, FBXL13, IGF2, NPAT, ANO6, TMEM50A, KIAA1755, SNX10, SOX30, SYT4, WBP4, CDH22, EGFL6, VASP,
EPHB6, MUC16, DNAH8, PCDHGC5, PRIM2, MAP3K7, TRAM1, MS4A18, ITGB6, CDC37, CNOT3, TYW3, DNA2, UBE3C, PSMB4, NRBF2, TACC3, SLX4, BOD1L1, NR2E1, TEX2, HLTF, HDX, NARS1, FNDC3A,
DCAF12, ANKRD20A4P, TMIGD1, GNAS, ZBTB14, RHAG, CTNND1, SRCIN1, NRXN3, MTERF4, MOCS3, FLNA, KNL1, CACHD1, ANKRD53, RNASET2, MED15, PIMREG, BTN2A2, IGFBP3, SLC39A10, WARS2, PLEKHG2, PXK, CLDN20,
DCHS1, CDAN1, DOK5, RCN3, CDK11B, FANCG, KLHDC7A, ADGRE5, OR2G2, HOXB8, VPS37A, DUSP7, ATP6V0A2, CD34, MYLK3, ACTN2, HERC4, MTSS2, LSM14A, MFAP3, LDOC1, CDH9, FNDC3B, YARS1, PTTG1IP,
IPO8, GPHRB, PPARGC1B, PDLIM7, SIX1, PRRC2B, INPP5D, DYNC2H1, RAI1, SEMA7A, ARID2, SLCO1C1, SNF8, CEP128, PIK3CG, SPIRE1, MYH7, KPNA5, GSG1, NAB2, TRPV4, GAD2, ELP2, SSH2, RAD1,
RNF2, CEP20, PLIN3, ASTN2, SLC2A9, PAM, SLC16A6, RAP1GAP, OIT3, VIT, ARRDC1, FUBP1, CHRD, DMXL2, INSYN2B, CNTNAP3, SVEP1, FBXL19, SLC5A11, USP9X, CHGB, SYNM, RP1, COL19A1, MYO1B,
OPLAH, NR1I2, FSCN1, PLTP, GKN2, BBS9, TMEM176B, CGB1, NAIF1, CETN2, OR8S1, PLEKHA7, SPDEF, LOXHD1, OSM, BAZ1B, OR6K6, ALKBH2, TFPT, NLRC4, MBD4, RSPH4A, TKTL1, H3C12, DIAPH3,
FAM168B, CLSTN2, CUL7, FMN2, HSD17B8, CRIM1, KIFC1, POLG, FOXL2, LSM11, OR2AK2, ADCY1, PLXNA2, RFXAP, NHLRC3, SLFN12, KCTD21, MRPS11, OR51F2, LAS1L, CSMD2, CHTF18, RIF1, TRNT1, PCDHGA3,
SUPV3L1, RSAD2, CLVS2, PBX4, DEPTOR, AUTS2, ZNF850, NAALAD2, MMGT1, SYCN, PTH2R, RO60, PNPLA5, DAGLB, FMR1NB, SPAG6, IRX3, POLR3D, NOP16, BCHE, PDXDC1, GRIN3A, SLFN13, TMEM41A, TMX3,
CD68, BTBD8, ADGRA3, CSMD3, RBM46, FKBP9, MRPS9, POTEC, TAF1B, TIMD4, DDX24, NDNF, NKPD1, MNMIP1, FAM193B, SLC35F3, LIX1, ZNF519, RCBTB1, RNF180, LCA5, MADD, ZFR, CSAD, RING1,
ACADSB, FXR2, OR6B2, GRM8, HECTD1, ABHD5, MAN2A1, GLIS1, ITGB4, FERMT3, ADGRD1, CCDC138, BECN1, SPATA2L, DDX5, FBXO46, RASGEF1A, EIF2A, GPAA1, RBM28, SETD1B, DCN, OR6C68, SERPINH1, ABCF2,
TMOD2, HCRTR2, GCK, AACS, PCDHA11, OR2M2, ZNF814, RGS7, DLC1, SDC2, OR4C15, PEMT, KRABD3, CDC45, STK32A, ZNF514, FKBP15, ANKRD45, GSTA4, ADAMTSL1, SF3B1, CASQ2, EGR2, ZNF540, ZNF667,
ZBTB34, OSBPL7, S100A11, TBATA, MYOM3, PLXNB3, MAGEE1, EIF3G, SPATA7, NACA, LAMC2, VCX2, OR1A1, EBPL, BLOC1S6, RDH13, HOXB3, ZBTB7C, SMOX, GREB1, PPM1B, DYNC2LI1, SMOC2, ZNF257, ZNF219,
MPHOSPH9, EFNB2, MYBPC3, NDUFAF4, MANEA, ATP6V0A1, SLMAP, PDK3, SLC22A20P, NLRP13, SIAH3, GRID2, KANK1, ADIG, B4GALT6, RAB17, CCDC9, ZCCHC12, MCTP2, FMNL1, NCOR2, WDR53, ARMCX2, TRIM21, DNM2,
TFIP11, CHAMP1, TPSAB1, THBS3, AIDA, UBE2Q2, BPNT2, PLA2G4F, RHPN2, NAA35, ARHGEF2, TLE5, DSG1, BEX5, LMO7, SI, LRRIQ1, TIE1, FUNDC2, ADORA2B, EDEM2, TYK2, PTPRCAP, DOCK4, KIF22,
GLA, SLC25A46, DZIP1L, OTUD7B, RNF220, IL4R, TCF20, DCAF12L2, ASB15, GLYR1, ZPBP, DEUP1, PCLO, GAB1, PER3, HYDIN, BACE1, ECE2, WDSUB1, RHOBTB1, DOCK7, SEMA4D, ADAMTSL5, SLC7A4, PPP1R26,
PATJ, ANK2, FCRL6, WDR75, EXOC1, TNFRSF19, OTOP1, PANK1, KIAA0232, MAFK, TNRC6B, SLC7A11, GRIA1, TMTC3, LHX3, EDA2R, ANKMY2, DNAI2, ARL5B, MVK, TET1, SLC2A6, MAN2B2, ZNF580, SMARCC1,
ABCA2, CDX1, CDRT4, WWP1, NOX5, TSC1, NT5C2, DSCAM, CLSPN, SLC26A7, CHSY1, RIOX2, WWP2, UBIAD1, ARHGEF5, CHST3, MOV10L1, SPATA19, CTDSPL, MAP1B, CYSLTR2, VSTM2B, CTAGE1, PRKCSH, ANGEL1,
MYH9, CCDC73, ITM2C, PTPRK, ZNF174, POLQ, EML6, SLC25A45, RGS1, SND1, APOA1, FANCM, SRRD, PYGB, ISYNA1, ARSD, FARP2, DUOX1, SLC15A4, PNPLA6, GGA1, NUFIP2, JADE1, RASA1, CTAG2,
IGSF21, NOL8, RMND5A, TCF3, ATP2A2, GPD2, DUSP14, IFT172, EOMES, WDR48, CLINT1, ALOX5, SHTN1, DCP1A, CARD14, SKIC3, SLC12A6, WDFY1, PALS1, MRPL27, MYOM1, ZNF551, ACY1, ZNF558, AMER3,
CCDC149, SLC12A3, ZNF613, ZNF569, NDUFV3, PDE2A, HMX2, CUX1, ZNF583, RFTN1, CCDC88C, CDK13, CLIC5, SLC6A19, TRIM71, HSPA2, NLGN1, SIGLEC12, NOP56, CC2D1B, SLC2A4RG, KYNU, C8A, DERL2, PLIN2,
ATF6, SIPA1L1, VIPR1, ACVR2B, ZNF836, PIK3R1, PNPLA4, NCAN, CTBP2, SUPT6H, ZNF48, SLC15A3, COX18, AP1G1, AXL, PTGFRN, EXOC3L1, SCN5A, SETMAR, PC, ZNF221, NOVA2, SH3YL1, TNN, CASD1,
TBC1D9, SCAP, ZFAND2A, DHX30, ESRP1, BRD10, MDH1B, LYAR, SCEL, UHRF1, KIF5B, SFXN5, BTBD1, PDIA6, RAPGEF6, OSGEPL1, GK2, SMC1A, ABCA4, RECQL4, DENND4A, BEND3, THSD7B, ENTPD1, ZNF668,
OR9A4, SLC25A47, CDH26, PCDHGA4, ARHGAP24, MAP7D2, RPS15A, MYPOP, RNF19A, ANKLE1, SMARCA5, PKHD1, ADGRB2, SCTR, TARS3, GUCY2F, IPCEF1, GARS1, NCOA2, PIAS3, INPP4A, PCDHAC2, PDE6A, PIGR, TRIP12,
SPRY1, SH2B3, OR1A2, CARD11, RPS27A, TAX1BP1, SUPT16H, UNC80, TERF1, FOXE1, NUP133, DHRS4L2, RPS6KA6, TRANK1, POPDC1, NDOR1, POU3F4, ZC3H18, TGM7, NFKBIZ, MEP1A, CDC37P1, RPGR, KLHL36, EPHA10,
TAF7, EMCN, MAP4K3, THSD1, MBNL3, ZNF446, OR5A1, SYT6, RTP1, TBC1D22A, PCDH8, SERPINA5, NFKB1, SHROOM3, SNAP91, RHOB, EPHA6, PPP1R21, CRNKL1, SKI, PLEC, CLDN2, POU4F1, METTL9, CD101,
CWC22, PCED1B, H4C13, GPR82, ZNF626, ZNF7, PWP1, NCOR1, GNB2, HDAC1, HIP1R, DIO3, PHOSPHO1, QDPR, ARAP2, NPEPL1, MNAT1, TFRC, GPRASP2, NKX2-5, RGS12, SPOP, TUT7, DPYS, SLC4A1,
DCHS2, SCN4B, UBXN1, CKAP2L, ZMYM6, DOP1A, PPP6C, ZNF324B, MRPL23, ATP7B, RYR1, FLNC, SOWAHC, COL17A1, DDX19B, ARHGEF40, ZBTB21, MSC, DLEU7, TAF1, UGT1A10, AADACL2, FAM120C, GJA9, ZNF682,
PRR12, SEC31B, AQP10, PEX19, PLEKHM2, TBC1D10A, ZNF385B, PLCB4, CTCF, UGT2B11, NCKAP5L, CD93, UBAP2L, RPL10L, GRAP2, PKNOX1, SMC4, POLE, PTPN12, ASAH2, SH3GLB2, RBBP6, FGD1, ATP5F1A, TOP2B,
ZNF296, GOLGA3, ZNF608, FAM3D, DUSP10, XYLB, STRN, ZNF516, CLIC1, CLDN9, BCAP29, TBC1D13, NKX6-1, BZW2, SLC39A6, MYH3, ELAVL1, ZNF662, PPP1R3G, TLN2, PCDHA6, TIGD2, PLBD2, MATN1, DNTT,
CDH11, CPNE4, HPRT1, TNR, ST13, EFR3A, SNX6, XYLT1, USP14, OR52I2, HACE1, ZNF213, SUCNR1, FKBP8, SLC25A51, TFF2, KIAA0825, ZC3H13, HPS5, ZMYM2, ABCB11, MDN1, PAPLN, NMT2, COL27A1,
KIRREL1, USP2, NCCRP1, CARMIL3, ITGB2, TGFB3, STXBP4, ZNF331, OR4X2, HACL2, OR51B5, RUNDC3A, MALL, CUBN, MFHAS1, SLC25A12, KRT37, SF3B4, CMTM5, SMS, OSBPL1A, ELP3, RNF113A, COL21A1, RELCH,
MIA2, KIF21A, PA2G4, EYA4, NFIB, ATIC, MFRP, DMD, ASB10, CHRM3, KHDC4, ARHGAP35, TBC1D4, ERCC6L2, CACNA1A, ENPP3, LSAMP, TTBK1, ARAP3, RAB33A, CST7, TRDN, MMEL1, DOK3, NEDD4,
RNF6, NUSAP1, ZNF879, CCDC141, CAMKK1, ZNF304, EVPL, MYO3A, BCL9, ZNF74, SRSF4, TUBA1B, CNNM2, SORBS3, LARS1, EVC, ARHGEF7, BEGAIN, CDH23, PCDHGB6, NELFA, RAB39B, E2F7, TDRD9, NEO1,
ZNF615, CCDC78, DPP4, EPHX1, TECRL, SPDYE3, INTS10, KPNA6, HIPK3, ADAMTS3, CLU, ANKRD28, LMTK3, ADCY5, SYNPO2, ITGAD, PHF3, RIMBP3, KLC4, PPTC7, AGBL2, MAGI3, ASCC2, ALAS2, MYO9A,
SELPLG, CIC, PLD1, PLXDC2, GGT1, PTGDR2, GFRA2, SKOR1, FCRL2, SDS, CTTNBP2NL, NDUFC2, RAB3GAP2, EFCAB6, FN3K, MAN2C1, HIVEP2, FGD6, IRX6, HTR7, NOVA1, ELAVL4, GRM6, DNAAF3, CECR2,
CCDC8, ZCCHC17, PDZD4, CDC123, GORASP1, PDE4DIP, STIMATE, MRPS5, OSMR, UNC5A, SLC18A1, ITIH6, DIS3L, DISC1, WDR54, SIAE, AGBL1, LRR1, HAVCR1, PMS1, CIITA, ASGR1, ZNF831, CDH1, MEX3D,
ZNF547, PCDHA12, SARDH, BCL9L, RBBP8, ZNF134, DISP1, AMER2, COL6A3, SPEN, HMGN2, ZP3, PTPN13, TINF2, XRN2, CLEC10A, PRRX1, MGST3, BAD, ZNF875, PNN, SH2B2, SLC5A3, TXNIP, RHBDL1,
PIK3R3, COPB1, MARCHF4, FOXR2, ITPR1, VWF, RBM47, ZNF346, KCNJ8, ZNF703, AADAT, DOCK5, VWC2, ILF2, NIPSNAP2, PTCD1, AKAP13, EIF3F, PRRG3, PPEF1, ROS1, MARK1, FUCA1, TSPAN18, TTC38,
ATG2B, PHKG1, ZNF415, PCSK2, BNC2, SERGEF, GAL3ST3, CCNQ, DMTF1, DAGLA, AHSA1, KARS1, NT5DC2, SLIT2, IL17B, PLXNB2, MANBA, FHOD3, PRKCB, PAQR3, SEMA3E, TSGA10, WIPF2, PSEN2, SDCCAG8,
GPI, LRFN5, RAP1GDS1, PRPF4, PNLIPRP1, PLCXD2, AP2A2, RASAL2, PRKD1, ZFX, CYP7A1, CRYBG1, ADAM33, CNTN4, SLC13A5, NGEF, ZNF385C, ARHGDIA, CLEC16A, CFTR, ZNF235, DNAH3, HEXIM2, KYAT3, QKI,
VN1R1, LILRA3, PRDM2, TSHB, MYO1D, CACNA1G, CDH10, SCAI, WIZ, SLCO4C1, STAT2, CBLB, TRDMT1, SHISA6, ZRANB3, RPL10, BRIP1, NRBP1, IFITM3, JAK3, YY1AP1, SETD2, ESF1, LRSAM1, ZNF618,
CCDC30, GPATCH8, ANKRD17, CSTF2T, FDXACB1, LCMT2, MEGF10, DIP2B, POLR3E, OR2T34, ZNF620, FABP1, BRAF, LHX1, ATF2, LCTL, SELENOF, MS4A6A, ZBTB7B, NOD1, EEF2K, TCF7L2, MMP2, SEC23A, WRN,
DDX55, TFG, SLC26A11, KCNA10, ZNF676, WASF2, HSPA8, SH3PXD2B, TRIM54, NKX2-1, NCR1, XYLT2, DEF8, ANKRD13B, CAPZA2, GABRA3, B4GALT2, RGS20, PRKCE, NUP107, EP300, FBLN5, TONSL, PAX6, GDA,
EXOC6B, MCM2, NAV2, KCNQ2, TSC2, RPL13, PLEKHA6, BTBD2, ZNF521, NOXRED1, ANO3, CLCN7, RBM42, GPR3, BDKRB2, CACNA1F, DXO, HARS2, SEMA5A, ZNF28, GPNMB, TFAP2D, PLEKHH2, DIPK1B, LIPF,
TOR1AIP2, SPINT3, IFT140, CCDC175, AGAP5, NONO, MST1R, KRTAP19-1, P3H2, TDRD3, PSMD11, INSR, ZDHHC7, DNAJC11, XKR4, VAV1, PIWIL1, SMG5, DPPA4, PLEKHB2, ALPG, RBM45, ENTPD2, PTPN11, SMPDL3A,
TRIP13, AHSA2P, CDH6, GLDN, ZC2HC1B, LEP, MED14, MAP3K9, RCOR1, FIGN, RHOT1, KRTAP10-3, SECISBP2, COQ2, FMNL2, SPARC, HACL1, GABRQ, RGPD4, ROBO2, SIGLEC1, LRP1, ZNF217, SEMA4G, RAP2B,
WDFY2, STK31, LATS1, SOX11, FDFT1, PARD3B, GLB1L2, MYH7B, CYFIP2, CHD2, NALCN, SLITRK5, PHC2, SLC26A9, VIRMA, PLA2G4C, DIP2C, FBRS, CXCL1, LRP6, ERICH6, OR4N2, N4BP2L2, KRT38, URB1,
EIF4G1, AMPD1, ADGRB1, ZNF319, TRPA1, GOLGA6C, COL22A1, TRIM69, PTPRO, TCN1, ADAMTS12, PIKFYVE, SMG6, SOS1, FCGR1A, VMA22, PCDHB7, LRRC4, KRT18, CACNA1I, MORC2, PLEKHG6, GART, MMP20, RAB10,
ACTRT2, AVPR1B, HOXC11, PTPRM, NDUFB4, HTR3D, XRN1, FBN1, COX7A2, PMS2, PLCB1, CFAP184, KCMF1, PCDHA5, GLS2, ASCL1, DIAPH2, ARSI, MMP8, TBC1D2B, CADM4, ANKRD27, FAM110B, SLC38A10, GRINA,
SHCBP1L, ANKRD62, CNGB1, MLX, ROGDI, PRMT3, SCAF1, RSBN1, FOXD4, PPM1G, MBTPS2, PHRF1, NYNRIN, ABCB4, GAL3ST1, CNTN2, MUC5AC, SCAMP4, ACTR3, PKD1, FOXL1, CLPB, ZNF398, ZDHHC19, WWOX,
G3BP1, BCKDHA, NFYB, UNK, PCDHB18P, LMAN1, HLA-C, LRFN1, FKBP7, RNF216, RUNDC1, NOB1, PCDHB2, MRE11, EHD1, UHRF2, BICC1, TOGARAM1, DNAJC10, ITGA1, AMACR, CDC42BPA, MAP9, TMEM130, RXRA,
TMPRSS9, GALK2, UBE2Z, SORT1, ASXL3, NLGN4X, LZTS1, VSIG4, ZNF30, KDM5C, KCNG4, EML4, GNAL, FRZB, KIF1C, SLC6A11, MYCT1, PNPLA7, GEMIN4, KLB, PGR, CAPN1, ZNF397, ZNF513, AKAP6,
LUM, EFHB, ZNF543, MRPL9, SPPL2C, ARHGAP31, ADGRV1, MLKL, MECP2, MCM5, RAVER1, EXT1, GSTCD, USP43, DACT1, DAB2IP, KLHL22, TBCD, CSRNP2, TECTA, RAI14, LINS1, SZT2, RAPSN, TUBB4B,
CLN5, NIPBL, MELTF, PLCD1, HTR1B, CEMIP, KIR2DL3, OBSCN, NSFL1C, DNAJB7, PSD4, TPSG1, MGAT2, TRIM13, FPGS, GPC5, OR4A5, MAP4K1, MYO1F, MPO, DYNC1I2, ZZEF1, ARFGEF3, POTEI, CDC20B,
LIPH, MYO1A, OR4C46, SLC30A8, EDEM1, ACOD1, CCDC169, CDC6, GLIS2, UBE2E2, ZNF500, ARHGAP15, CHD1, FAM86B2, TAF5L, MAPKAP1, KITLG, PPP6R3, RAD51AP2, TEX10, DLGAP4, HMCN1, OPA1, TAF4B, ZNF460,
BTG3, MON1B, PCDHB3, PTCD3, APOB, PADI1, TNPO1, MAP2, GK5, TTC19, ACAD8, DNPEP, ZC3H3, DSC3, CUL5, FOXO1, ABCA9, KCNH3, CENPF, MRPS27, POLA1, UBQLN1, PRKCA, CEP170B, PTPRJ,
MAN2A2, ZNF835, RP1L1, PLEKHA5, NRXN1, MARCHF5, COL4A3, MSRA, SH3TC2, MMP3, STXBP1, AFDN, ZNF335, PCDH20, USP40, NCAPD3, PEX1, OPTN, BRWD1, RASL11B, CYP27B1, PHKA2, SUSD2, FTMT, ZSCAN9,
ATAD2B, CKAP2, SLC39A11, JUNB, THEMIS, ZSCAN1, UBE2Q1, AHNAK2, IRAK4, NPBWR1, EIF4A1, IGLON5, FBLN2, CFLAR, UTP25, MGAT1, PIK3R5, ZNF311, P2RY10, SPATA31D1, ADAM18, OTOF, NCKAP1L, ZNF24, CAPN7,
PMP22, FRG1BP, ASNSD1, PRAG1, SMUG1, LONP1, ESYT1, GTF2A1, B4GALNT2, MBOAT7, A2M, TP53BP1, NRG3, SLC18A3, ZNF92, DNMBP, EML2, SLC25A25, CDK17, TBXAS1, INTS4, MTM1, NUCB2, NEK10, TNNC1,
FLG, B2M, TBC1D20, SAP30, CSMD1, CREBZF, PSRC1, SKP2, CIB3, AGBL5, FAM47B, FBN3, TTYH2, FBXO34, MSH3, CRTAP, SALL3, PCSK5, POLI, FRY, SCNN1A, DHFR, TBXT, THAP4, HNRNPA1,
ARHGAP12, RUNDC3B, ANK1, GABRG3, UBR5, TFCP2, PAQR4, ANO4, UBAP1, PDE9A, C1QL3, GNRHR2, HAVCR2, ATXN2, ZNF20, PPFIA4, GBP5, VPS13A, ASB11, CALCR, CASK, THOC5, N4BP1, CLN6, IQSEC1,
LOC646870, GRIP1, EIF3I, MS4A10, SMOC1, APOBEC4, RPL3L, KCNA2, NDUFA6, RNF11, TRIM68, DNAAF1, CRAMP1, DNAJC7, TPP1, LSS, DTX4, NKTR, UBE2QL1, FCGBP, CPQ, PRR5L, SLC35H1, SLC17A6, ARB2A,
PCM1, SVIL, TMPRSS11A, MTCL2, DCTN3, MCPH1, CNTN5, MAP3K3, RNF43, CLUL1, PHEX, CXCR3, PGAM4, RBBP9, BFSP1, CCDC50, DLGAP2, USH2A, LHX5, RAD54L2, ADAD2, HOOK1, CDCA2, SLC7A7, RPTOR,
ITGBL1, R3HDM2, KMT2C, TBC1D9B, GCC1, WHRN, RTN4IP1, PRPF18, UGGT1, PEAK1, CRIP2, ZNF449, RUNX2, CHD6, CPSF2, IQGAP1, EMX2, CAPG, MBNL1, ADGRL2, TLK1, NOP14, NRDC, ANKMY1, SLC38A4,
PITX1, TUBA3D, TRIM5, MYO18A, FLT4, MBTD1, EIF4E2, DAB1, DNAH6, GCOM1, HPS6, POU3F3, LRGUK, TMEM41B, ANKHD1, CST9LP1, SURF2, NAALADL2, PRSS23, HAL, TTC6, JAG1, OTP, SLC25A5, PRSS8,
EFCAB5, RYR3, KRT75, SMYD5, CLNK, EMILIN3, FOXP2, F13B, MGAM, CIMAP1A, KRT83, COL6A5, GABRG1, PLK1, SLCO5A1, HCAR2, RBM20, IZUMO4, SPTA1, KRTAP5-2, WNT9B, EEF1G, SMG1, OXR1, KLHL29,
CSPG4, ROBO3, ADIPOR1, ZCCHC7, DDX21, CIT, RASIP1, PAIP1, LRP4, POLR3A, ABCB1, DNAJC21, ADH6, FBXW5, ASIC3, HLA-A, AP1B1, RAB11B, ROCK1, ZSCAN16, DBT, PHLPP2, CACNA1D, ATMIN, KIF5A,
TTLL11, LRRC7, ZNF530, SNCG, B3GAT2, ZNF665, NPAS3, PRDM1, OR13C4, LRRK1, SLC66A1, TLR2, NR5A1, MUC12, PCNA, PIK3C2G, BMPR2, ZNF354B, MAGEB3, DRAM1, HUNK, DMWD, B3GALT1, AKNA, ANKRD18A,
ARSJ, ASXL1, ADAMTS6, NXPH1, SLC37A2, SPINT2, GRIN1, SVOPL, PRKX, LARP4B, FILIP1L, PALS2, SMAD2, MAG, ARMC2, COL14A1, TERT, MAGEC3, HP1BP3, SGO1, HHLA1, OR5P3, RIN3, COL4A5, FBXL7,
ZNF181, PKD2L2, SLC6A15, RNF185, BCAR3, RNF135, RAB8B, LRRTM4, SLC25A20, PTPRU, YTHDC1, TAPT1, HNF4G, ZBBX, SMPD3, COL18A1, SYTL3, TMC1, GLB1, MARF1, LGR5, ZCCHC3, MSL3, PRDM9, BNIP3,
PCDHB1, OR4A13P, SLC44A5, MROH2B, GMDS, ZBTB35, UQCRB, ABCC2, NUP58, CCDC27, ARMCX3, CST9, SLC16A2, ARHGAP4, PTX4, NEXMIF, KRT81, SGSM2, AP1S2, TRAPPC9, ADGRG4, PTPRT, BST2, MAGEB1, WDFY3,
MAP3K4, PCDHGA7, PURG, RBM33, BDH1, CBX3, OVCH1, OPRL1, MFSD1, ECPAS, RRP12, NWD1, PAPPA, SNX13, ATP6V1H, UBN2, MACO1, ZNF106, SLC3A2, PLXNA3, RBMX, PPP1R37, LLPH, KLHL32, RALBP1,
KCNQ5, INO80D, PHLDB1, ATP2B3, PLEKHG5, PON3, ARIH1, UTP20, AKT1, KCNN2, OR52M1, OPCML, EEF2KMT, ARHGAP8, IFI44, CNRIP1, PCNT, ABCA6, NAPG, MMADHC, COL9A2, KIDINS220, DMTN, HSP90B1, SUCLA2,
PPIC, CAPN8, WDR87, HIPK2, NTN1, EPRS1, DYNC1H1, SPATA20, UNC13C, ATRN, DNAI7, KIF14, POT1, RNF166, NECAB3, CRISP3, PABIR2, ELOA2, CARMIL1, LALBA, HFM1, MICAL2, PARD3, C1QTNF3, ACOT13,
ICMT, UBR2, TENT5B, FAM27E5, PYGM, KMT2E, CRYZ, STK25, ZFAND5, SYCP1, TAS2R20, BEND5, WDR3, UCHL5, ZNF350, MCM3AP, GPR25, SERPINB1, FBXL18, DMXL1, PDGFB, METTL18, TBX10, TAF1C, LLGL1,
FGF13, CLVS1, TTC21B, PSKH2, KCNV2, ALCAM, STX19, SGMS2, ANKRD30A, IPO11, HEPH, CASTOR1, BCAT2, ABI3BP, BPIFB2, SLITRK4, CCDC159, CHD4, SRGAP3, BDP1, GABRB2, CNOT10, TIMP1, NPR3, ASPM,
HOXD12, STAB1, SP110, GOLGA1, IP6K1, ZNF512B, FAM20C, ZBTB46, SBF1, ENGASE, KRT32, NPHS1, HERC2, MEST, CALD1, CCDC102A, ZNF432, LRP3, MAGOHB, GLE1, AASS, FAM186A, KIAA1217, PITRM1, FCHO2,
PLG, TNXB, BNIP3L, ELFN1, CCDC85A, ADAM28, DHX9, CR1, ARHGAP5, TNNI3K, ST6GALNAC1, MAGEC2, DMRTB1, PRMT2, ZNF222, PKD2L1, DNER, GAS2L3, SLC16A4, TMEM132E, IGDCC3, OR7D2, ZNF84, FARSB, CCDC82,
SGSM3, TAT, RPGRIP1L, RIPOR1, TYR, GABRA4, ERF, EBF3, CCBE1, NID1, B3GALT2, EIF3K, ATP1A4, SPATA31D4, YTHDF3, DNMT3B, PXDNL, HLA-G, PRPF40A, KCTD6, DDX23, PALM2AKAP2, MAGEA4, ZFP82, SIM1,
POGLUT2, ICE2, KBTBD3, CLCA2, SOAT1, KBTBD13, ZNF648, TBC1D12, MMP25, XPO7, HAS2, AFF2, ELK3, MYO7A, CYP2U1, EEF1D, CEP104, TAP1, XKR6, TRPM5, MESP2, ELAC2, PAXBP1, NT5C1B, THBS2,
COL6A1, CYB5A, RFX1, PCDH1, ATN1, CLTCL1, IMP3, RIPPLY2, STC1, IFT54, ATP9B, SH3PXD2A, ALKBH5, TMEM151B, FBXO38, RABGAP1L, KPNA4, PNISR, POU2F1, SDHA, DEK, RRBP1, LRP2BP, BLNK, USP20,
LPL, APOL2, MYLK, KRT86, GLT6D1, LRRC40, PIBF1, YY2, FUS, BCL7C, FES, KLK15, REV1, PSME3, MUC19, RNF17, TIAM2, GBP4, BRF1, CAMK2D, FREM1, ATG2A, HOXD3, UMODL1, GPR45,
TRPS1, PRSS35, CNNM3, TSPAN32, RAB1A, PTGS1, CHST15, VPS16, GABPB1, MAPK4, TP53BP2, PCDHA3, HABP2, ARSG, PPFIA2, AKR1C1, ARFGAP2, CCNYL3, SGIP1, NCAPG, DDX51, USP32, ZNF43, UBE3A, KRT77,
USP42, RBM3, MFGE8, SCN9A, ATP5PB, DCAF4, PPP1CB, SPINK8, ELP5, AMOT, PPP1R14B, ZNF66, PARP4, GFM1, NUDCD1, HBD, CMTM2, SMC2, DENND2D, CDK18, CACNA1B, IRGQ, EFEMP1, TGIF2, PHLDA2,
CHRNA4, TSSK6, DCUN1D4, TMEM115, ASPG, NELL1, MICAL3, JMJD1C, ZNF724, LRCH3, MYL6B, ELP1, NAA16, CEBPE, LNPEP, STOM, KPNA3, KDM6A, GSPT2, DNAH1, CACNA1C, HS6ST1, THOC1, ANKRD36C, HLA-DQB2,
ADAM29, ZNF891, NHERF4, PIK3C2A, HIGD2A, GLIPR1L2, KIF1A, CDR2, BRPF1, COBLL1, CHEK1, MSL2, ZFP64, ZC3H11A, TMEM102, TXNRD3, DGKB, KMO, TET2, MAPK8IP3, BUB3, GPSM2, PHC1, RANBP2, PTGFR,
KIF17, HTR1F, BNC1, GLI2, PLA2G12A, MAGED2, DLX3, KY, AFF3, SKOR2, MKKS, IPMK, ZFTRAF1, SEL1L2, PHACTR1, WWC3, OR8D1, ZNF230, OR5K2, KIAA0319L, LCE1E, ACKR3, SLC14A2, GTF2B, C9,
TPI1, SACS, PHF2, ABLIM1, DOP1B, RIT1, HSPA4L, ASIC4, MMP16, ASAP1, SH3BGR, CCNG1, PSMB11, CNTN6, RALGPS1, PTBP1, MSH2, RPL22, RAB6A, TBC1D31, KCNG1, PALLD, RTKN2, ESR1, SPOCD1,
ZFHX4, CASP8AP2, SAR1B, UTP11, SALL2, CALHM1, CRTC1, RARS1, VLDLR, VPS4B, CPA2, IFNLR1, WDR55, SYNE2, ACER3, PHKB, GTF3C4, HAO1, ANKRD54, SMG8, ARHGDIG, PSD3, ITGA2B, XDH, TPRA1,
EHBP1, PKHD1L1, ING3, NAPRT, DBF4, KLHL42, PCYT1A, ZFP3, KCND2, AR, KCNG2, SERPINF2, MTSS1, MTERF3, SLC67A1, CNTRL, CRHR2, MYO3B, GMCL1, IQCF2, OR6C3, CTSC
